Organism: Rattus norvegicus
Source: Gene Ontology annotations
Aspect: biological process
Evidence codes: IDA direct assay; IEA electronic annotation; IMP mutant phenotype; ISO sequence orthology; ISS sequence or structural similarity

Genes annotated directly (18):
- Aoc3 (amine oxidase, copper containing 3): involved in, IMP PMID:19635478
- Bdkrb1 (bradykinin receptor B1): involved in, IMP PMID:12522068
- Ccl12 (C-C motif chemokine ligand 12): involved in, IMP PMID:24030423
- Ccl2 (C-C motif chemokine ligand 2): involved in, IMP PMID:14512159; IDA PMID:7943176
- Itga2 (integrin subunit alpha 2): involved in, IMP PMID:10688841
- Itga2b (integrin subunit alpha 2b): involved in, IMP PMID:11705748
- Itga4 (integrin subunit alpha 4): involved in, IMP PMID:8550078
- Itgb3 (integrin subunit beta 3): involved in, IMP PMID:11705748; IEA
- Madcam1 (mucosal vascular addressin cell adhesion molecule 1): involved in, IMP PMID:14670821
- Mia3 (MIA SH3 domain ER export factor 3): involved in, ISO
- Mmp9 (matrix metallopeptidase 9): involved in, IDA PMID:16698855
- Nckap1l (NCK associated protein 1 like): involved in, ISO
- Pecam1 (platelet and endothelial cell adhesion molecule 1): involved in, IMP PMID:8248808
- Tacr1 (tachykinin receptor 1): involved in, IMP PMID:11803123
- Tnfrsf18 (TNF receptor superfamily member 18): involved in, IEA; ISO
- Tnfsf18 (TNF superfamily member 18): involved in, IEA; ISO
- Tp53 (tumor protein p53): involved in, IMP PMID:18317410
- Zp3 (zona pellucida glycoprotein 3): involved in, ISS; ISO

Genes annotated directly: acts upstream of or within, ISO (5):
- Adora3 (adenosine A3 receptor)
- Kitlg (KIT ligand)
- Tlr2 (toll-like receptor 2)
- Selp (selectin P)
- Sele (selectin E)

Further genes annotated to more specific terms (145):
- Tmem102 (transmembrane protein 102)
- Ptgdr2 (prostaglandin D2 receptor 2)
- Ccl24 (C-C motif chemokine ligand 24)
- Mapk3 (mitogen activated protein kinase 3)
- Cd74 (CD74 molecule)
- Dysf (dysferlin)
- Ptk2 (protein tyrosine kinase 2)
- Spi1 (Spi-1 proto-oncogene)
- Fadd (Fas associated via death domain)
- Ccr1l1 (chemokine (C-C motif) receptor 1-like 1)
- Jam3 (junctional adhesion molecule 3)
- Ascl2 (achaete-scute family bHLH transcription factor 2)
- Gpsm3 (G-protein signaling modulator 3)
- Cxcl12 (C-X-C motif chemokine ligand 12)
- Gas6 (growth arrest specific 6)
- C3ar1 (complement C3a receptor 1)
- Vegfc (vascular endothelial growth factor C)
- Dapk2 (death-associated protein kinase 2)
- Xcl1 (X-C motif chemokine ligand 1)
- Mcu (mitochondrial calcium uniporter)
- Ptk2b (protein tyrosine kinase 2 beta)
- Rhoa (ras homolog family member A)
- Ccr2 (C-C motif chemokine receptor 2)
- Cx3cl1 (C-X3-C motif chemokine ligand 1)
- Ptn (pleiotrophin)
- Jam2 (junctional adhesion molecule 2)
- Ccl4 (C-C motif chemokine ligand 4)
- Selenok (selenoprotein K)
- Lgals5 (galectin 5)
- Akirin1 (akirin 1)
- Rac1 (Rac family small GTPase 1)
- Adam8 (ADAM metallopeptidase domain 8)
- Il1a (interleukin 1 alpha)
- Ccl19 (C-C motif chemokine ligand 19)
- Pycard (PYD and CARD domain containing)
- Il23a (interleukin 23 subunit alpha)
- Camk1d (calcium/calmodulin-dependent protein kinase ID)
- Pawr (pro-apoptotic WT1 regulator)
- Fut4 (fucosyltransferase 4)
- Tnfrsf14 (TNF receptor superfamily member 14)
- S100a14 (S100 calcium binding protein A14)
- Ccl3 (C-C motif chemokine ligand 3)
- Lyve1 (lymphatic vessel endothelial hyaluronan receptor 1)
- Dock8 (dedicator of cytokinesis 8)
- Defb43 (defensin beta 43)
- F2rl1 (F2R like trypsin receptor 1)
- Thbs1 (thrombospondin 1)
- Ccr7 (C-C motif chemokine receptor 7)
- Ano6 (anoctamin 6)
- Fpr2 (formyl peptide receptor 2)
- Sell (selectin L)
- Ednra (endothelin receptor type A)
- Rtn4 (reticulon 4)
- Spn (sialophorin)
- Cxcr2 (C-X-C motif chemokine receptor 2)
- Tgfb1 (transforming growth factor, beta 1)
- Lgals3 (galectin 3)
- Med23 (mediator complex subunit 23)
- Ptger3 (prostaglandin E receptor 3)
- Il34 (interleukin 34)
- Slamf1 (signaling lymphocytic activation molecule family member 1)
- Swap70 (switching B-cell complex subunit SWAP70)
- Trpv4 (transient receptor potential cation channel, subfamily V, member 4)
- Dnm1l (dynamin 1-like)
- Il1r1 (interleukin 1 receptor type 1)
- Vegfd (vascular endothelial growth factor D)
- Cd47 (Cd47 molecule)
- Edn1 (endothelin 1)
- Stk39 (serine threonine kinase 39)
- Cx3cr1 (C-X3-C motif chemokine receptor 1)
- Fut7 (fucosyltransferase 7)
- Csf1 (colony stimulating factor 1)
- P2rx4 (purinergic receptor P2X 4)
- Cxcl14 (C-X-C motif chemokine ligand 14)
- C1qbp (complement C1q binding protein)
- P4hb (prolyl 4-hydroxylase subunit beta)
- Cxcl10 (C-X-C motif chemokine ligand 10)
- Mdk (midkine)
- Icam1 (intercellular adhesion molecule 1)
- Ccl7 (C-C motif chemokine ligand 7)
- Lgmn (legumain)
- Ptger4 (prostaglandin E receptor 4)
- Abl2 (ABL proto-oncogene 2, non-receptor tyrosine kinase)
- Ccl5 (C-C motif chemokine ligand 5)
- Nedd9 (neural precursor cell expressed, developmentally down-regulated 9)
- Ptafr (platelet-activating factor receptor)
- Pgf (placental growth factor)
- Ccr1 (C-C motif chemokine receptor 1)
- Cd99l2 (CD99 molecule-like 2)
- Tnfsf14 (TNF superfamily member 14)
- Perp (p53 apoptosis effector related to PMP22)
- Ccl27 (C-C motif chemokine ligand 27)
- Myo1f (myosin IF)
- Pdgfd (platelet derived growth factor D)
- Thbs4 (thrombospondin 4)
- Trem2 (triggering receptor expressed on myeloid cells 2)
- Il12a (interleukin 12A)
- Ccl1 (C-C motif chemokine ligand 1)
- Pla2g7 (phospholipase A2 group VII)
- Wnk1 (WNK lysine deficient protein kinase 1)
- Adam17 (ADAM metallopeptidase domain 17)
- P2ry12 (purinergic receptor P2Y12)
- Mapk1 (mitogen activated protein kinase 1)
- Ptprj (protein tyrosine phosphatase, receptor type, J)
- Adam10 (ADAM metallopeptidase domain 10)
- Il4 (interleukin 4)
- Edn2 (endothelin 2)
- Creb3 (cAMP responsive element binding protein 3)
- App (amyloid beta precursor protein)
- Wnt5a (Wnt family member 5A)
- Edn3 (endothelin 3)
- Vegfa (vascular endothelial growth factor A)
- Mmp14 (matrix metallopeptidase 14)
- C5ar1 (complement C5a receptor 1)
- Rac2 (Rac family small GTPase 2)
- F7 (coagulation factor VII)
- Calr (calreticulin)
- Plvap (plasmalemma vesicle associated protein)
- Il1b (interleukin 1 beta)
- Abl1 (ABL proto-oncogene 1, non-receptor tyrosine kinase)
- Rarres2 (retinoic acid receptor responder 2)
- Mstn (myostatin)
- Trem1 (triggering receptor expressed on myeloid cells 1)
- Ripor2 (RHO family interacting cell polarization regulator 2)
- Cxcl13 (C-X-C motif chemokine ligand 13)
- Oxsr1 (oxidative stress responsive kinase 1)
- Ccl21 (C-C motif chemokine ligand 21)
- Thy1 (Thy-1 cell surface antigen)
- Defb25 (defensin beta 25)
- Lbp (lipopolysaccharide binding protein)
- Ccr6 (C-C motif chemokine receptor 6)
- Cxcl17 (C-X-C motif chemokine ligand 17)
- Mospd2 (motile sperm domain containing 2)
- Serpine1 (serpin family E member 1)
- Vegfb (vascular endothelial growth factor B)
- Ager (advanced glycosylation end product-specific receptor)
- Ppbp (pro-platelet basic protein)
- Cmklr1 (chemerin chemokine-like receptor 1)
- Hmgb1 (high mobility group box 1)
- Ccl20 (C-C motif chemokine ligand 20)
- Zfp580 (zinc finger protein 580)
- Tirap (TIR domain containing adaptor protein)
- Aif1 (allograft inflammatory factor 1)
- Cd99 (CD99 molecule (Xg blood group))
- Csf1r (colony stimulating factor 1 receptor)

GO term: positive regulation of leukocyte migration
Any process that activates or increases the frequency, rate, or extent of leukocyte migration.
Identifier: GO:0002687
Synonyms: positive regulation of immune cell migration; positive regulation of leucocyte migration; up regulation of leukocyte migration; up-regulation of leukocyte migration; upregulation of leukocyte migration
Parent terms: is a positive regulation of immune system process; is a regulation of leukocyte migration; is a positive regulation of cell migration
Regulates: positively regulates leukocyte migration
Child terms with annotated genes: positive regulation of leukocyte chemotaxis (106); positive regulation of cellular extravasation (23); positive regulation of mononuclear cell migration (101); positive regulation of neutrophil migration (41); positive regulation of eosinophil migration (5)
